Organism: Homo sapiens
Source: miEAA, NPInter mature

microRNAs (3):
hsa-miR-196b-3p, hsa-miR-375-3p, hsa-miR-494-3p

microRNA set: TMEM126A
